Kinase: PKMYT1 (protein kinase, membrane associated tyrosine/threonine 1)
Organism: Homo sapiens
Source: KEA3, PhosD.All library
Content: substrates predicted by PhosD

Predicted substrates (26):
ABL1, TGFBR2, WEE1, RPS6KB1, PRKCB, CDK1, MAPK10, AURKB, PLK1, LYN, CDK2, MAPK8, PAK6, FYN, CDK7, LATS1, PKMYT1, EEF2K, RYK, EGFR, PBK, BUB1, JAK3, CSNK2A1, MLKL,
EIF2AK2
